# cyclic-nucleotide phosphodiesterase activity

Organism: Pseudomonas aeruginosa PAO1
Source: Gene Ontology annotations
Aspect: molecular function
Evidence codes: IBA biological aspect of ancestor; IEA electronic annotation

Catalysis of the reaction: a nucleoside cyclic phosphate + H2O = a nucleoside phosphate.

Genes annotated directly (3):
- cca (multifunctional tRNA nucleotidyl transferase/2'3'-cyclic phosphodiesterase/2'nucleotidase/phosphatase): enables, IEA
- cpdA (cAMP phosphodiesterase): enables, IEA
- PA4781 (cyclic di-GMP phosphodiesterase): enables, IBA

Further genes annotated to more specific terms (2):
- arr (aminoglycoside response regulator)
- ligT (2'-5' RNA ligase)

Identifier: GO:0004112
Parent terms: is a phosphoric diester hydrolase activity
Child terms with annotated genes: 2',3'-cyclic-nucleotide 3'-phosphodiesterase activity (1); 3',5'-cyclic-nucleotide phosphodiesterase activity (1)
